# abnormal vascular resistance

Organism: Mus musculus
Source: Mouse Genome Informatics, Mammalian Phenotype annotations of single-gene genotypes

deviation from the normal force opposing the flow of blood through a vascular bed; it is equal to the difference in blood pressure across the vascular bed divided by the cardiac output

Genes whose perturbation gives this phenotype (2):
- Notch3 (notch 3): Notch3<tm1Grid>/Notch3<tm1Grid> PMID:15545631
- Nppa (natriuretic peptide type A): Nppa<tm1Unc>/Nppa<tm1Unc> PMID:10100923

Further genes annotated to more specific terms (16):
- S100a1 (S100 calcium binding protein A1)
- Stk39 (serine/threonine kinase 39)
- Bmpr2 (bone morphogenetic protein receptor type 2)
- Agtr2 (angiotensin II receptor, type 2)
- Cybb (cytochrome b-245, beta polypeptide)
- Apoe (apolipoprotein E)
- Nos3 (nitric oxide synthase 3, endothelial cell)
- Nt5e (5' nucleotidase, ecto)
- Ptgs1 (prostaglandin-endoperoxide synthase 1)
- Mas1 (MAS1 proto-oncogene, G protein-coupled receptor)
- Cyp4a14 (cytochrome P450, family 4, subfamily a, polypeptide 14)
- Ptger4 (prostaglandin E receptor 4 (subtype EP4))
- Pla2g4a (phospholipase A2, group IVA (cytosolic, calcium-dependent))
- Kcnk6 (potassium inwardly-rectifying channel, subfamily K, member 6)
- Ptger3 (prostaglandin E receptor 3 (subtype EP3))
- Calca (calcitonin/calcitonin-related polypeptide, alpha)

Identifier: MP:0005532
Synonyms: abnormal peripheral resistance
Parent terms: is a abnormal blood circulation
Child terms with annotated genes: abnormal pulmonary vascular resistance (5); abnormal systemic vascular resistance (5); abnormal renal vascular resistance (7)
